Organism: Saccharomyces cerevisiae S288C
Source: Saccharomyces Genome Database phenotype annotations

Genes whose perturbation gives this phenotype (2):
- NAB3 (Nab3p): conditional, classical genetics, elevated temperature (37°C) PMID:23050233
- TOM1 (E3 ubiquitin-protein ligase TOM1): conditional, classical genetics, elevated temperature (37°C) PMID:10395901

Phenotype: cell cycle progression through the G2/M phase transition: decreased
Progression of cells from G2 phase to M phase of the mitotic cell cycle.
